dendritic spine maintenance
Gallus gallus, Gene Ontology annotations

The organization process that preserves a dendritic spine in a stable functional or structural state. A dendritic spine is a specialized protrusion from a neuronal dendrite and is involved in synaptic transmission.

Identifier: GO:0097062
Parent terms: is a cellular component maintenance; is a dendritic spine organization
Aspect: biological process
Evidence codes: IBA biological aspect of ancestor

Genes annotated directly (1):
- PICK1 (protein interacting with PRKCA 1): involved in, IBA
